Organism: Homo sapiens
Source: Enrichr library DSigDB
Set type: genes related to a drug: targets, kinase assay hits, perturbation signatures and literature links
Resource: http://tanlab.ucdenver.edu/DSigDB/DSigDBv1.0/

Genes (47):
- BBS9 (Bardet-Biedl syndrome 9)
- CDT1 (chromatin licensing and DNA replication factor 1)
- MAPK3 (mitogen-activated protein kinase 3)
- PPIG (peptidylprolyl isomerase G)
- AATF (apoptosis antagonizing transcription factor)
- LDHA (lactate dehydrogenase A)
- CYP2C8 (cytochrome P450 family 2 subfamily C member 8)
- AURKB (aurora kinase B)
- CYP2B6 (cytochrome P450 family 2 subfamily B member 6)
- CYP3A4 (cytochrome P450 family 3 subfamily A member 4)
- INS (insulin)
- MINDY3 (MINDY lysine 48 deubiquitinase 3)
- CYCS (cytochrome c, somatic)
- CASP3 (caspase 3)
- HLP (hyperkeratosis lenticularis perstans)
- TNF (tumor necrosis factor)
- CALCR (calcitonin receptor)
- F9 (coagulation factor IX)
- BCL2 (BCL2 apoptosis regulator)
- ACHE (acetylcholinesterase (Yt blood group))
- MMP9 (matrix metallopeptidase 9)
- ROS1 (ROS proto-oncogene 1, receptor tyrosine kinase)
- OPTN (optineurin)
- GPX1 (glutathione peroxidase 1)
- CYP2C9 (cytochrome P450 family 2 subfamily C member 9)
- MAOB (monoamine oxidase B)
- SLC7A1 (solute carrier family 7 member 1)
- CYP2D6 (cytochrome P450 family 2 subfamily D member 6 (gene/pseudogene))
- TAOK1 (TAO kinase 1)
- ESR1 (estrogen receptor 1)
- MPO (myeloperoxidase)
- MAOA (monoamine oxidase A)
- CYP2C19 (cytochrome P450 family 2 subfamily C member 19)
- IL6 (interleukin 6)
- CYGB (cytoglobin)
- PRSS53 (serine protease 53)
- IRF6 (interferon regulatory factor 6)
- NFE2L2 (NFE2 like bZIP transcription factor 2)
- F3 (coagulation factor III, tissue factor)
- SLC52A2 (solute carrier family 52 member 2)
- POLD4 (DNA polymerase delta 4, accessory subunit)
- PTK2B (protein tyrosine kinase 2 beta)
- NR1I2 (nuclear receptor subfamily 1 group I member 2)
- CYP1A2 (cytochrome P450 family 1 subfamily A member 2)
- DECR1 (2,4-dienoyl-CoA reductase 1)
- ATP8A2 (ATPase phospholipid transporting 8A2)
- TP53 (tumor protein p53)

Gene set: coumarin BOSS
